microRNA set: NONHSAG036097
Species: Homo sapiens
Database: miEAA, NPInter precursor

microRNAs (3):
- hsa-mir-6838
- hsa-mir-6807
- hsa-mir-107
